Set: OVCAR-5
Species: Homo sapiens
Database: Harmonizome dataset COSMIC Cell Line Gene CNV Profiles
Set type: cell line
Association: gene-cell line associations by copy number variation of gene across cell lines
Measurement: copy number variation by microarray

High copy number (78):
OSM, SEC14L2, SEC14L6, SEC14L4, SDC4P, SF3A1, TBC1D10A, RNF215, CCDC157, KIAA1656, SEC14L3, MTFP1, LIF, CASTOR1, MGC20647, DUSP18, NFAM1, MORC2-AS1, TTLL1, SMTN, SELENOO, SLC35E4, TCN2, SELENOM, PANX2,
TRABD, PES1, TUBGCP6, PACSIN2, HPS4, TSPO, SERHL, BIK, INPP5J, MORC2, MCAT, RRP7A, MIR3200, SRRD, TUG1, GAL3ST1, PLA2G3, OSBP2, CD9, GGT3P, TCF20, IL17REL, MLC1, MOV10L1, PIM3,
VWF, ZBED4, CRELD2, BRD1, ALG12, LOC90834, SERPIND1, SNAP29, P2RX6P, PI4KA, POM121L4P, SLC7A4, TMEM191A, CRKL, LZTR1, LRRC74BNL, P2RX6, THAP7-AS1, THAP7, AIFM3, ASPHD2, SEZ6L, LINC02909, BCAT1, IRAG2,
ETFRF1, DNAI7, KRAS
